# regulation of ferroptosis

Organism: Macaca mulatta
Source: Gene Ontology annotations
Aspect: biological process
Evidence codes: IEA electronic annotation

Any process that modulates the frequency, rate or extent of ferroptosis.

Genes annotated directly (1):
- SLC39A7 (solute carrier family 39 member 7): involved in, IEA

Further genes annotated to more specific terms (26):
- ACLY (ATP citrate lyase)
- ACSL4 (acyl-CoA synthetase long chain family member 4)
- ADGRG1 (adhesion G protein-coupled receptor G1)
- AIFM2 (AIF family member 2)
- DHCR7 (7-dehydrocholesterol reductase)
- EGLN3 (egl-9 family hypoxia inducible factor 3)
- FOXA2 (forkhead box A2)
- FTH1 (ferritin heavy chain 1)
- GPX4 (glutathione peroxidase 4)
- GSTP1 (glutathione S-transferase pi 1)
- HDAC3 (histone deacetylase 3)
- HMOX1 (heme oxygenase 1)
- HSPA8 (heat shock protein family A (Hsp70) member 8)
- KAT2B (lysine acetyltransferase 2B)
- KCTD10 (potassium channel tetramerization domain containing 10)
- LAMP2 (lysosomal associated membrane protein 2)
- LOC699292
- NFE2L2 (NFE2 like bZIP transcription factor 2)
- NQO1 (NAD(P)H quinone dehydrogenase 1)
- PCK2 (phosphoenolpyruvate carboxykinase 2, mitochondrial)
- SC5D (sterol-C5-desaturase)
- SLC7A11 (solute carrier family 7 member 11)
- SMURF2 (SMAD specific E3 ubiquitin protein ligase 2)
- SQSTM1 (sequestosome 1)
- TMEM164 (transmembrane protein 164)
- USP18 (ubiquitin specific peptidase 18)

Identifier: GO:0110075
Parent terms: is a regulation of programmed cell death
Regulates: regulates ferroptosis
Child terms with annotated genes: negative regulation of ferroptosis (16); positive regulation of ferroptosis (10)
